# Heart Inflammation

Organism: Homo sapiens
Source: Harmonizome dataset DisGeNET Gene-Disease Associations
Set type: disease
Association: gene-disease associations curated from genetic association studies
Measurement: genetic association by data aggregation from genome-wide association and other genetic association studies

local accumulation of fluid, plasma proteins, and leukocytes in the heart (Mammalian Phenotype Ontology, MP_0001853)

Genes (8):
ACE, CHGA, FGD1, IL33, IL4, TNF, VCAM1, VIP

Link: https://www.disgenet.org/browser/0/1/0/C0744673
